# GOBP_NEGATIVE_REGULATION_OF_DEPHOSPHORYLATION

Organism: Mus musculus
Source: MSigDB 2026.2.Mm, GO biological process

negative regulation of dephosphorylation

Members (12):
Akap1, Arpp19, Bag4, Chp1, Drd2, Epm2a, Inpp5k, Iqgap1, Mast3, Tmem132c, Tmem225, Uri1

Exact source: GO:0035305
